Organism: Homo sapiens
Source: miEAA, miRWalk GO mature

microRNAs (19):
hsa-let-7b-5p, hsa-miR-1-3p, hsa-miR-103a-3p, hsa-miR-107, hsa-miR-124-3p, hsa-miR-1301-3p, hsa-miR-155-5p, hsa-miR-16-5p, hsa-miR-222-3p, hsa-miR-224-5p, hsa-miR-26b-5p, hsa-miR-296-3p, hsa-miR-324-3p, hsa-miR-335-5p, hsa-miR-375-3p, hsa-miR-615-3p, hsa-miR-744-5p, hsa-miR-769-5p, hsa-miR-92a-3p

microRNA set: GO0043679 axon terminus
